Organism: Arabidopsis thaliana
Source: Gene Ontology annotations
Aspect: biological process
Evidence codes: IBA biological aspect of ancestor; IDA direct assay; IEA electronic annotation; IEP expression pattern; IGI genetic interaction; IMP mutant phenotype; NAS non-traceable author statement; TAS traceable author statement

Genes annotated directly (53):
- AT3G44670 (Disease resistance protein (TIR-NBS-LRR class) family): acts upstream of or within, IGI with EDS1 PMID:27082651
- AT3G48080 (alpha/beta-Hydrolases superfamily protein): involved in, NAS PMID:16040633; NAS PMID:22072959
- AT5G10530 (Concanavalin A-like lectin protein kinase family protein): involved in, IMP PMID:26011556; IEA
- AT5G65600 (Concanavalin A-like lectin protein kinase family protein): involved in, IMP PMID:26011556; IEA
- BAK1 (BRI1-associated receptor kinase): acts upstream of or within, IMP PMID:18667726 | involved in, IBA
- BCS1 (cytochrome BC1 synthesi): involved in, IEP PMID:10518009
- BIR1 (BAK1-interacting receptor-like kinase 1): involved in, IMP PMID:19616764; IBA
- BZO2H1 (bZIP transcription factor family protein): acts upstream of or within, IMP PMID:16957775 | involved in, IBA
- CAD1: involved in, IMP PMID:15799997; IBA
- CEP1 (Cysteine proteinases superfamily protein): acts upstream of or within, IGI with CPR5 PMID:28846731
- CNGC4 (cyclic nucleotide-gated cation channel 4): acts upstream of or within, IMP PMID:12566578 | involved in, IBA
- CPR5 (CPR5 protein): acts upstream of or within, TAS PMID:11439127
- CRH1 (Histidine kinase-, DNA gyrase B-, and HSP90-like ATPase family protein): involved in, IMP PMID:20332379
- CRK13 (cysteine-rich RLK (RECEPTOR-like protein kinase) 13): acts upstream of or within, IMP PMID:17419849 | involved in, IBA
- CRT1 (compromized recognition of TCV 1): acts upstream of or within, IMP PMID:20332379
- CRT3 (calreticulin 3): acts upstream of or within, IMP PMID:19763087
- DELTA-OAT (ornithine-delta-aminotransferase): involved in, TAS PMID:22321246
- DND1 (Cyclic nucleotide-regulated ion channel family protein): acts upstream of or within, IMP PMID:10900264 | involved in, IBA
- EBS1 (EMS-MUTAGENIZED BRI1 SUPPRESSOR 1): acts upstream of or within, IMP PMID:19763087
- EDS1 (alpha/beta-Hydrolases superfamily protein): acts upstream of or within, IMP PMID:17997306 | involved in, IMP PMID:16040633; NAS PMID:16040633; IMP PMID:19616764; NAS PMID:22072959
- EFR (EF-TU receptor): acts upstream of or within, IMP PMID:19763087
- EP3 (homolog of carrot EP3-3 chitinase): acts upstream of or within, TAS PMID:9426222
- EPC1 (Nucleotide-diphospho-sugar transferases superfamily protein): acts upstream of or within, IMP PMID:27895225 | involved in, IBA
- FMO1 (flavin-dependent monooxygenase 1): acts upstream of or within, IMP PMID:16531493
- LAZ5 (Disease resistance protein (TIR-NBS-LRR class) family): acts upstream of or within, IMP PMID:20949080; IMP PMID:8870272
- LSD1 (LSD1 zinc finger family protein): acts upstream of or within, IMP PMID:16957775
- MKK5 (MAP kinase kinase 5): involved in, IMP PMID:18268539
- MYB30 (myb domain protein 30): acts upstream of or within, IEP PMID:10571865
- NAC089 (NAC domain containing protein 89): acts upstream of or within, IMP PMID:24675811
- NDR1 (Late embryogenesis abundant (LEA) hydroxyproline-rich glycoprotein family): acts upstream of or within, IMP PMID:12581527 | involved in, IMP PMID:19616764
- NLA (SPX (SYG1/Pho81/XPR1) domain-containing protein): acts upstream of or within, IMP PMID:18753285
- NPR3 (NPR1-like protein 3): involved in, IMP PMID:22699612; IEA
- NPR4 (NPR1-like protein 4): involved in, IMP PMID:22699612; IEA
- NSL1 (MAC/Perforin domain-containing protein): acts upstream of or within, IMP PMID:16900325 | involved in, IBA
- NUDT7 (MutT/nudix family protein): acts upstream of or within, IMP PMID:16531493
- PAD4 (alpha/beta-Hydrolases superfamily protein): involved in, IMP PMID:16040633; IMP PMID:19616764; NAS PMID:22072959
- PBS2 (cysteine and histidine-rich domain-containing protein RAR1): involved in, IMP PMID:12034891; IMP PMID:12034893
- PEN3: involved in, IMP PMID:24889055
- PLA2A (phospholipase A 2A): acts upstream of or within, IEP PMID:16297072; IMP PMID:16297072 | involved in, IBA
- RBP-DR1 (RNA-binding protein-defense related 1): acts upstream of or within, IMP PMID:20636102
- RIN13 (RPM1 interacting protein 13): acts upstream of or within, IMP PMID:15722472
- RIN4 (RPM1 interacting protein 4): acts upstream of or within, IMP PMID:12581527
- RPM1 (NB-ARC domain-containing disease resistance protein): acts upstream of or within, IDA PMID:8768370 | involved in, IEA
- RPP13 (NB-ARC domain-containing disease resistance protein): acts upstream of or within, IMP PMID:18198274
- RPP8 (Disease resistance protein (CC-NBS-LRR class) family): acts upstream of or within, IMP PMID:9680977 | involved in, IEA
- RPS2: acts upstream of or within, IMP PMID:11204781
- RPS4 (Disease resistance protein (TIR-NBS-LRR class) family): acts upstream of or within, IMP PMID:17997306
- RPS5 (Disease resistance protein (CC-NBS-LRR class) family): acts upstream of or within, IMP PMID:10224270
- RRS1 (Disease resistance protein (TIR-NBS-LRR class)): acts upstream of or within, IMP PMID:16146526
- SAG101 (senescence-associated gene 101): involved in, NAS PMID:16040633; NAS PMID:22072959
- SAG12 (senescence-associated gene 12): involved in, IEP PMID:10380810
- SERK4 (somatic embryogenesis receptor-like kinase 4): acts upstream of or within, IGI with BAK1 PMID:18667726 | involved in, IBA
- SHM1 (serine transhydroxymethyltransferase 1): acts upstream of or within, TAS PMID:15659103

Genes annotated directly: involved in, IEA (5):
- AT1G58848 (Disease resistance protein (CC-NBS-LRR class) family)
- AT1G59218 (Disease resistance protein (CC-NBS-LRR class) family)
- AT3G26470 (Powdery mildew resistance protein, RPW8 domain-containing protein)
- AT5G35450 (Disease resistance protein (CC-NBS-LRR class) family)
- AT5G48620 (Disease resistance protein (CC-NBS-LRR class) family)

Genes annotated directly: involved in, IBA (28):
CRK10 CRK11 CRK12 CRK14 CRK15 CRK16 CRK18 CRK19 CRK20 CRK21 CRK22 CRK23 CRK24 CRK25 CRK28 CRK29 CRK30 CRK31 CRK32 CRK33 CRK34 CRK4 CRK5 CRK6 CRK7
CRK8 EMB1290 SERK5

Complexes and other annotated entities (5):
- EDS1-PAD4-SAG101 complex, variant EDS1B: involved in, NAS PMID:22072959
- EDS1-SAG101 complex, variant EDS1: involved in, NAS PMID:16040633
- EDS1-SAG101 complex, variant EDS1B: involved in, NAS PMID:16040633
- EDS1-PAD4 complex, variant EDS1: involved in, IMP PMID:16040633
- EDS1-PAD4-SAG101 complex, variant EDS1: involved in, NAS PMID:22072959

GO term: plant-type hypersensitive response
The rapid, localized death of plant cells in response to invasion by a pathogen.
Identifier: GO:0009626
Synonyms: HR-PCD; plant hypersensitive response
Parent terms: is a cellular response to stress; is a symbiont-induced defense-related programmed cell death; is a innate immune response
